Organism: Homo sapiens
Source: Harmonizome dataset Reactome Pathways 2014
Set type: pathway

Genes (8):
- ADAM17 (ADAM metallopeptidase domain 17)
- DHH (desert hedgehog signaling molecule)
- DISP2 (dispatched RND transporter family member 2)
- GPC5 (glypican 5)
- IHH (Indian hedgehog signaling molecule)
- NOTUM (notum, palmitoleoyl-protein carboxylesterase)
- SCUBE2 (signal peptide, CUB domain and EGF like domain containing 2)
- SHH (sonic hedgehog signaling molecule)

Set: Release of Hh-Np from the secreting cell
Link: http://www.reactome.org/PathwayBrowser/#/R-HSA-5362798
